asialoglycoprotein receptor activity
Rattus norvegicus, Gene Ontology annotations

Receiving an asialoglycoprotein, and delivering the asialoglycoprotein into the cell via endocytosis. An asialoglycoprotein is a plasma glycoproteins from which the terminal sialic acid residue on their complex carbohydrate groups has been removed. The asialoglycoprotein receptor recognizes the terminal galactose and N-acetylgalactosamine units of the asialoglycoprotein, the receptor-ligand complex is internalized and transported to a sorting organelle where disassociation occurs before the receptor is recycled to the cell membrane.

Identifier: GO:0004873
Parent terms: is a cargo receptor activity
Aspect: molecular function
Evidence codes: IDA direct assay

Genes annotated directly (1):
- Asgr1 (asialoglycoprotein receptor 1): enables, IDA PMID:2995379
